Organism: Saccharomyces cerevisiae S288C
Source: Gene Ontology annotations
Aspect: biological process
Evidence codes: IDA direct assay; IEA electronic annotation; IMP mutant phenotype; NAS non-traceable author statement

Genes annotated directly (17):
- ATG2 (Atg2p): acts upstream of or within, IMP PMID:41806572
- ATG7 (Atg7p): involved in, IEA
- CDC55 (protein phosphatase 2A regulatory subunit CDC55): involved in, IMP PMID:32029270
- CMD1 (calmodulin): involved in, IMP PMID:16055436
- EGO2 (Ego2p): involved in, NAS PMID:26206314
- GTR1 (Rag GTPase GTR1): involved in, NAS PMID:26206314
- GTR2 (Gtr2p): involved in, IMP PMID:15989961; NAS PMID:26206314
- HSE1 (ESCRT-0 subunit protein HSE1): involved in, IMP PMID:31740006
- HSV2 (phosphatidylinositol-3,5-bisphosphate binding protein HSV2): acts upstream of or within, IMP PMID:41806572
- MEH1 (Meh1p): involved in, IMP PMID:15989961; NAS PMID:26206314
- PEP4 (proteinase A): involved in, IMP PMID:12529432
- SLM4 (Slm4p): involved in, IMP PMID:15989961; NAS PMID:26206314
- VPS27 (ESCRT-0 subunit protein VPS27): involved in, IMP PMID:31740006
- VTC1 (Vtc1p): involved in, IDA PMID:17079729; IMP PMID:17079729; NAS PMID:17079729
- VTC2 (vacuolar transporter chaperone): involved in, IDA PMID:17079729; IMP PMID:17079729; NAS PMID:17079729
- VTC3 (vacuolar transporter chaperone): involved in, IDA PMID:17079729; IMP PMID:17079729; NAS PMID:17079729
- VTC4 (Vtc4p): involved in, IDA PMID:17079729; IMP PMID:17079729; NAS PMID:17079729

Complexes and other annotated entities (3):
- EGO complex: involved in, NAS PMID:26206314
- Vacuolar transporter chaperone complex, VTC2 variant: involved in, NAS PMID:17079729
- Vacuolar transporter chaperone complex, VTC3 variant: involved in, NAS PMID:17079729

Further genes annotated to more specific terms (43):
OSH7 VPS33 VPS30 VPS13 SWH1 ATG31 NPC2 ATG14 ATG9 ATG29 CDC48 SNX4 CHM7 ATG16 HES1 YPT7 ATG4 VPS41 ATG10 ATG11 ATG8 ATG17 ATG3 ATG15 VAM3
STT4 ATG1 NVJ1 ATG12 PIK1 SHP1 ATG21 OSH6 OSH3 VAM6 VAC8 ATG13 TRS85 ATG5 VAM7 KES1 ATG18 OSH2

GO term: microautophagy
A type of autophagy where cytosolic components are ingested by late endosomes, lysosomes or yeast-type lytic vacuoles by direct invagination of the compartment membrane without prior sequestration into an autophagosome. The engulfing membranes fuse, resulting in the lysosomal delivery of the cargo wrapped in a single membrane derived from the invaginated lysosomal membrane.
Identifier: GO:0016237
Parent terms: is a autophagy
Child terms with annotated genes: piecemeal microautophagy of the nucleus (43); microlipophagy (4)
